DNA alkylation repair
Homo sapiens, Gene Ontology annotations

The repair of alkylation damage in DNA, e.g. the removal of a non-physiological alkyl group from a nucleobase. This is usually mediated by DNA alkyltransferases.

Identifier: GO:0006307
Parent terms: is a DNA repair
Aspect: biological process
Evidence codes: IBA biological aspect of ancestor; IDA direct assay; IEA electronic annotation; NAS non-traceable author statement; TAS traceable author statement

Genes annotated directly (10):
- ALKBH2 (alkB homolog 2, alpha-ketoglutarate dependent dioxygenase): involved in, IDA PMID:18432238; IDA PMID:20714506; IBA; IEA
- ALKBH3 (alkB homolog 3, alpha-ketoglutarate dependent dioxygenase): involved in, IDA PMID:20714506; IDA PMID:22055184; IEA
- ASCC1 (activating signal cointegrator 1 complex subunit 1): involved in, NAS PMID:29997253
- ASCC2 (activating signal cointegrator 1 complex subunit 2): involved in, NAS PMID:29997253
- ASCC3 (activating signal cointegrator 1 complex subunit 3): involved in, IDA PMID:22055184; NAS PMID:29997253
- FTO (FTO alpha-ketoglutarate dependent dioxygenase): involved in, IDA PMID:18775698; IEA; IBA
- MPG (N-methylpurine DNA glycosylase): involved in, TAS PMID:1645538
- OTUD4 (OTU deubiquitinase 4): involved in, IDA PMID:25944111
- USP7 (ubiquitin specific peptidase 7): involved in, IDA PMID:25944111
- USP9X (ubiquitin specific peptidase 9 X-linked): involved in, IDA PMID:25944111

Complexes and other annotated entities (1):
- ASCC DNA alkylation repair complex: involved in, NAS PMID:29997253
